centriole replication
Gallus gallus, Gene Ontology annotations

The cell cycle process in which a daughter centriole is formed perpendicular to an existing centriole. An immature centriole contains a ninefold radially symmetric array of single microtubules; mature centrioles consist of a radial array of nine microtubule triplets, doublets, or singlets depending upon the species and cell type. Duplicated centrioles also become the ciliary basal body in cells that form cilia during G0.

Identifier: GO:0007099
Synonyms: centriole duplication
Parent terms: is a cell cycle process; is a centriole assembly; part of centrosome duplication
Child terms with annotated genes: centriole elongation (4)
Aspect: biological process
Evidence codes: IBA biological aspect of ancestor; IEA electronic annotation; ISS sequence or structural similarity

Genes annotated directly (3):
- SASS6 (SAS-6 centriolar assembly protein): involved in, IBA; IEA; ISS
- CEP63 (centrosomal protein 63): involved in, IBA; IEA; ISS
- CCP110 (centriolar coiled-coil protein 110): involved in, IEA; IBA

Genes annotated directly: involved in, IEA (6):
CDK2 CENPJ CEP85 KIAA0753 PLK4 POC1B

Genes annotated directly: involved in, IBA (5):
- CCDC57 (coiled-coil domain containing 57)
- CETN2 (centrin 2)
- CETN4 (centrin 4)
- DEUP1 (deuterosome assembly protein 1)
- RTTN (rotatin)

Genes annotated directly: involved in, IBA; IEA (4):
CDK5RAP2, CEP135, CEP152, CEP44

Further genes annotated to more specific terms (3):
C2CD3, TCP10, WDR90
